Organism: Drosophila melanogaster
Source: FlyBase gene groups

Diphenol oxidoreductases, oxygen as acceptor (OXRDPO) (5):
- stw (straw)
- PPO2 (Prophenoloxidase 2)
- PPO1 (Prophenoloxidase 1)
- PPO3 (Prophenoloxidase 3)
- Mco1 (Multicopper oxidase 1)

Gene group: Diphenol oxidoreductases (OXRDP)
Identifier: FBgg0001013
Parent terms: subgroup of Oxidoreductases (OXR)
Child terms with annotated genes: Diphenol oxidoreductases, oxygen as acceptor (OXRDPO) (5)
